Organism: Homo sapiens
Source: miEAA, miRPathDB GO Biological process mature

microRNAs (1):
- hsa-miR-34a-5p

microRNA set: nephrogenic mesenchyme development
